Organism: Xenopus tropicalis
Source: Gene Ontology annotations
Aspect: molecular function
Evidence codes: IBA biological aspect of ancestor

Genes annotated directly (1):
- tmem258 (transmembrane protein 258): enables, IBA

GO term: oligosaccharyltransferase complex binding
Binding to an oligosaccharyltransferase complex.
Identifier: GO:0062062
Parent terms: is a protein-containing complex binding
